Set: HDLM2
Species: Homo sapiens
Database: Harmonizome dataset CCLE Cell Line Gene Expression Profiles
Set type: cell line
Association: gene-cell line associations by differential expression of gene across cell lines
Measurement: gene expression by microarray

High expression (710):
CD86, C1orf162, OR3A1, BEND5, UCP3, IFNL2, SLC35F3, SPEF2, CLDN14, PRSS30P, IKZF4, NOTCH4, LOC100507403, C3orf18, CYB5R4, RNASE11, LOC100506274, FNIP2, MFN2, B3GLCT, OR3A3, TRAV34, TRIM9, SPATA6L, ADGB,
CASQ1, LINC00184, TNFRSF9, LOC100505609, PMCH, CCL17, HLA-DQA1, HECW2, CCR7, COL6A5, ARPP19, CACNA1C, AUH, ETV6, KCNC4, PPP2R2B, NAIF1, RYBP, OR3A2, MB21D2, CDC27, BRINP2, MAML2, TBX19, HLA-DRB1,
DNAJC18, CMTM6, STK24, MAT2B, DOCK2, IGSF3, RHEBL1, LOC283070, AK3, USP13, ILRUN, SEPTIN10, HLA-DQB1, HDGFL3, MIIP, HLA-DPA1, ZDHHC18, MIR155HG, MGST3, CAMK1D, ST8SIA4, LORICRIN, AHCYL2, GPR158, FOCAD,
PDCD1LG2, KLF11, DCAKD, PRELID1, WDR48, ITPR1, ALOX5AP, STING1, PPID, ETV7, REPS2, TPTE2P6, CCL19, TBX22, IL3RA, HLA-DQB2, C20orf141, ZP2, MSC, CAMKMT, ADORA3, PCNX1, TRAV26-2, SOWAHC, FAM219A,
PUM3, PLPP6, IGF1, RCAN2, HEMK1, BRD9, CBX7, CLEC16A, PCNT, ITGB1BP1, CTNS, ZNF346, CISH, MAPK9, PTP4A3, PLGRKT, ARID5A, POLR2G, OSTF1, LAG3, SMARCA2, IL2RA, TNFRSF8, LTA, CYP4Z1,
HCG22, CYSLTR2, SLC13A4, FRG2C, CLEC4C, DNAJC5B, SPMAP2, CYP19A1, TNFRSF11A, FAF2, TECPR2, DENND5A, CDC37L1, ZDHHC14, FUBP1, FHAD1, NMT1, CMPK1, TUBA3C, ZRANB3, RALGAPA2, CD74, TRAF1, RNF19A, C4orf33,
GNB4, LSP1, CCR8, AHCYL1, RAB24, BHLHE40, CEP72, NSD1, ACTN3, CCDC125, M6PR, NCALD, IL1R2, CYP21A2, TRIM41, ENTREP2, ADIPOR2, CES4A, NHP2, PPCDC, VRK2, CD274, RIOX2, EPHA10, NLGN4Y,
FGGY, TBC1D22B, TRERF1, YPEL5, IL13, MOB1A, HLA-DRA, FBXO32, RNF34, CFI, HIGD2A, UBAC1, EOGT, DMC1, SAMD14, FOXN3, RHOXF1, HSDL2, ANO3, CCR4, MYBPC2, LOC154872, IL9, SCN11A, OTOF,
ODAPH, CYP27C1, SYNGR3, EPHB1, RHNO1, TIAM2, CBLN3, NFIL3, HNRNPAB, ENO3, MYCBPAP, MAP3K20-AS1, ZBTB1, TBC1D4, RUFY1, LINC00320, ATXN7, AEBP2, C1RL-AS1, OPTN, ZFAND5, TGFBR3, KIAA1328, CNOT6, FAS,
RGS9, RIC1, KLRA1P, DEPP1, LOC731424, C4orf46, SIGLECL1, TRIM7, BATF3, FAM50B, FLOT2, JAK2, DAPP1, PTGR3, DCP1B, H6PD, DENND4A, KATNIP, TSPAN17, SLAMF1, IL10RA, ELL2, CREBL2, SPAG5-AS1, RFX3,
ADAM22, CLEC4D, RASGRP1, CLNK, IL4I1, TBC1D32, SENP1, RGS14, CASKIN1, CCND2, HLA-DPB1, RAB29, C1orf21, CFLAR, LOC100288152, IL18R1, DCLK2, RCL1, GRM7, APOL4, TDRD7, MTF1, CDC42SE2, LINC01963, TRAV30,
ATG12, AGPAT3, SUSD1, SMU1, TMEM239, LIN52, LINC00488, KLHL32, MYO3B, CYLD, CD2, RMND5B, NMRK1, PGLYRP3, STAT5B, SLU7, SLC37A3, MGC45800, SLC13A5, STK38L, ACTR3, METTL21EP, SIK3, HLA-DMA, CCDC150,
SOCS1, GABPA, RGS3, IRF2, MIOX, GPR19, EPO, CFAP97, UBE2N, FARS2, MAK, AFG2A, CCNY, STRIP2, INPP5E, LOC100507283, KIF2A, MAL, ZNF675, ZBED10P, SATB1, ADGRE1, IL13RA1, ACHE, UBE2Z,
NKIRAS1, CCDC136, SEMA4D, IFFO2, CD80, KRTAP17-1, FCER2, ZNF488, NT5DC1, OLAH, GPR132, KIF5A, CLIC2, LRRFIP1, ATP6V0E1, LRRC52, ALPK3, RANBP6, PARP3, THEMIS, MLLT3, PTPRN2, HOXC9, ORMDL3, LINC02145,
TRAJ41, HECA, FHOD3, LOC100130992, CLC, ZPBP, PRF1, DPH3, IL26, IFNGR2, PCBP3, TNFSF12, TMOD1, RFXAP, DRC9, TTC33, RALB, UBD, F12, FAM161B, ATP11B, ZNF169, TAS2R10, C21orf91-OT1, HACD4,
MXD3, CCL22, CAPN6, BOLL, PHKA1, VPS8, GVINP1, ABHD5, IL15RA, DDX59, EXOG, MCF2L2, IL4, RYR2, TAS2R8, CEP120, IL2RB, LEFTY2, CRYBG3, MAML1, PHLPP1, MAPK8, RAB8A, KIF25, LOC100049716,
SLC2A9, EIF2AK4, BPIFC, TXNDC17, TAS2R14, ZC3H12D, MAPRE2, CEP55, LRRTM2, GTF2E1, EXOC2, ZNF681, LTB, AKAP6, TEX15, PGR, SCML4, NTAQ1, NCOA7, PCGF5, JAK3, RNF44, HAVCR2, BMAL2, LINC00158,
BLTP3B, COL9A2, KIRREL2, RFPL1S, CCDC77, UIMC1, DENND4C, CCDC127, PPM1L, FREY1, CLASP1, TDO2, SLC50A1, NSL1, LOC728730, DNAI2, TRAC, PIGF, JAM2, GPR183, DIP2A, WHRN, NRM, ODF4, PDS5B,
ZNF382, TSPOAP1, ZNF461, SUOX, CFAP57, ABCA13, HIVEP3, MCHR2, SOCS3, ATP13A3, XYLT2, MSRB2, CD160, RIPK1, FAAP24, SNX11, PPP4R3B, LINC00515, MTMR4, EPS15, TBX21, KCNE2, APOBEC4, MMP25, SFXN1,
RNF157, UHRF2, CAMK1G, TEX14, RAMP1, PIK3CA, NCOA1, ATP1A4, LMAN2, TAS1R1, TAB2, TFRC, SLC2A6, CMAHP, AIM2, ADHFE1, KDM4C, TTC9C, COX11, PROSER3, EBI3, YIPF1, ENTPD1, RLN1, TMEM71,
BATF, PDCD6, STPG2, EPM2A, ITGAX, NECAP2, FBXL4, AP3B1, RAP2C, LY75, PRKN, C22orf46P, KCNA3, PTPRR, ARGLU1, EXTL2, SLC9A9, NFKB2, COMMD10, EPSTI1, MYO5A, DGAT2, CASP6, CANX, SLC9B2,
HLA-DOA, SCLT1, LRRC61, DUSP19, SEPTIN8, HOXB9, MAP3K21, PLEKHM1, FILIP1L, ULBP1, HOMER2, ITGAM, HLF, PKD2L2, PSME1, HAPLN3, SIM1, DRD3, C20orf204, DNLZ, LINC00574, UVRAG-DT, EPB41L2, TSPAN18, ABCD2,
LOC100127974, DNAJC15, NHLRC3, STX11, MFSD6, TLNRD1, RELB, HLCS, HCG26, KRABD3, SLC45A1, BRD10, LOC648691, EML1, NUDT9P1, DOCK10, LINC00852, AMOTL1, ZNF254, MAST4, SLC66A3, IL11RA, CYTIP, TMEM182, CD247,
CA9, ETV3, SNX25, RIC8B, LINC00545, FUT8, EFCAB14, DHRS4-AS1, OSM, DORIP1, USP20, IRF5, LOC100506325, RNF11, TEX29, PPP1R9B, LOC100507654, SMAP2, LCP1, NIPA1, ANKRD33B, ZNF438, TMEM14A, FBXO6, APOL3,
RORC, MGAT1, PPP3CB, AKR1C4, ZFYVE28, GGTLC1, MELK, RP1, PRORSD1P, SNAPC3, ATN1, IQCF3, DHX57, TTC39A, B4GALT1, CEBPG, NICN1, DYRK4, TRIM52, CD83, NLRP1, SFTPD, FAM90A1, SELPLG, DNAJC14,
SH2D1A, POLR2J4, ACVR1C, VDR, UBA3, PRDX3, RFX5, TOR1AIP1, IL21R, ARHGEF39, TEX2, SLC4A5, ADRB1, GIMAP8, CX3CL1, PIGY, OPCML, CIITA, C2CD4C, TRAV36DV7, CAMK4, WDFY4, EIF4E3, TDRD9, CHRNA6,
SP140, CALCOCO2, PTGER3, N4BP2L2-IT2, AZIN1, LOC100506974, TFDP3, IL12A, BTNL2, LOC100130111, APOLD1, TTLL6, NOP16, CES5A, FOXJ2, PPM1N, PIK3CD, ASIC3, AKAP11, SEC16B, PLAA, LRG1, GLIPR2, INTS6-AS1, STARD9,
SOX30, LOC286083, MC5R, SH2D2A, HIPK2, DMRTC2, KSR1, SPMIP9, LOC284561, ZBTB32, AKAP3, BPGM, CREM, ERAP1, RACK1, CLIP1, TAPBP, SCYL3, CAPNS1, THAP2, PPP1R18, TMCO5A, AGTPBP1, BORCS5, SLC9A3-OT1,
FMNL3, LYSMD2, PIP4K2A, TP53BP2, SAMD4A, TGFBR1, GADD45G, HLA-DMB, EXOC3, TNIP3

Low expression (348):
KHSRP, ITGAE, CHD2, SERTAD2, LOC100507217, LRAT, SGTA, ZFP64, ZDHHC9, THOP1, EIF6, SARAF, TIMMDC1, PIGT, AHCY, ERGIC3, CSE1L, SCAND1, KPNA1, MRGBP, POLR2C, DNTTIP1, SFSWAP, TMEM33, CCDC47,
USP6NL, CDK5RAP1, PET117, UCKL1, COG1, TPD52L2, SPATA2L, WIPI2, MRFAP1, GOLGA3, HM13, LRRC59, ZNF77, COQ9, USP42, YTHDF1, ATG3, ZNF124, DNAAF5, FTSJ3, SELENOO, NELFCD, CEBPD, FYTTD1, ZNF133,
METTL23, SNX13, SRP68, GPS1, GPC2, ARFGAP1, PDP1, SPTBN1, RFNG, FTH1, SEPTIN9, FN3KRP, RPN2, DDX49, RTF2, GET4, BLCAP, PEDS1, SLC39A10, WDR19, DPM1, ZNF12, SMURF2, DNAJB1, SAP30BP,
CRELD2, MRPL12, P4HB, CCNYL1, DCXR, USP36, GSS, TNRC18, TLE1, MRPL58, DDX27, MRPS7, SPAG16, OCRL, HSDL1, COLGALT1, ALS2, PANK2, MTFR1, ATP5ME, ZNF823, GRPEL1, HSBP1, FBXW9, TTLL12,
HASPIN, ROMO1, COG4, ATXN10, SRP72, EMC8, PSMA7, RNF25, ATXN1L, NAA50, YES1, HGS, ZXDC, LRPAP1, CBX4, KATNB1, FASTKD2, EXOC7, NDUFS1, MYH16, RP9, SOCS6, NUP85, MCAT, TCN2,
MKKS, MAFG, EVI5, AAR2, CTU2, PDIA5, USP54, EIF3B, GMEB2, ATP6V1G1, RALGPS2, IL17RE, SIRT7, CDIN1, TSC22D1, CDCA7L, VPS35, ZNF57, PPP2CB, WDR12, ESF1, DDX42, GTF3C1, LAMC1, TP53RK,
PDLIM2, PPM1D, ADRM1, SLX4IP, LRP6, CDK10, SNAI1, VAMP3, GID8, LAPTM4B, GZF1, LZTFL1, SCO2, SPNS1, CSNK1D, DCUN1D4, GNAS, DNMT3B, KLHL7, MOCS2, TBC1D12, DET1, DNAJA2, NOC4L, COX4I1,
CFAP69, ABITRAM, SF3B3, RAC1, NDUFAF8, CSTF1, UTP4, BTBD3, USP40, FZD5, NAB2, CHFR, CPNE1, DAGLB, DPH6, NRIP1, KLHDC4, MTSS2, PRMT6, PICALM, ST6GALNAC2, COTL1, IDH3B, TCEAL4, SCML1,
CEP95, INTS1, STAU1, MARCKS, PACRGL, TEFM, PIR, AP5S1, PFDN4, ZNF579, CEP250, ZNF268, WDR45B, PSMC5, ZNF551, GATAD2A, IFTAP, SSX2IP, BBS2, VPS4A, CERS6, RBAK, DRC8, UBXN8, ZNF468,
ZNF555, SURF6, IDH1, COPRS, RAB40C, SAMM50, ACSS2, CTPS2, ANKRD50, EIF4E2, DLG1, DYNC1LI2, KCND2, DEF8, AIMP2, ARL14, CHMP4B, CYTH3, MORF4L2, YWHAB, SULT1A1, PRPF6, ZGPAT, SS18L1, ATP2B1,
PIGG, SACK1D, BZW2, SNX8, PSMF1, SLC38A12, SCAMP1, ZNF100, LOC646762, SI, KDM5B, RAE1, ZMYND8, TBC1D20, EI24, GPRASP3, TXNRD1, TMEM39A, NAT9, SLC35H1, PDRG1, EIF2S2, RSPO3, ITCH, ZNF44,
UBA52, NFE2L2, SLC35F4, RIMS4, RPL35A, TMTC3, HS3ST4, KANK2, ITPA, ABI2, LINC00102, ZMYM1, BRAT1, CIAPIN1, TBC1D23, SC5D, SDCBP, PHGDH, CRLS1, GOT1, ARFRP1, RAVER2, UBQLN1, PPP1R26, ITPRIPL2,
H3-3B, PCSK1N, CRK, ZSCAN20, NCOA6, ABHD12, ENAH, TDRP, DUS1L, GLG1, AP2S1, ARMC9, JMJD6, MXRA5, ARL2BP, SLC44A2, MITF, TADA2B, ZNF462, USP14, ZNF419, XKR4, ARL16, STK36, WASF1,
APPBP2, ZNF90, DENND5B, KDELR2, THOC1, MALSU1, ACBD3, TCEAL1, ARHGAP42, DNMBP, ZFAND2A, TNFRSF21, SMAD1, TMEM208, UBE2V2, CACUL1, LOC643072, SPRY2, TAF4, MTERF1, TSPYL3, COMP, ZNF440
